Organism: Homo sapiens
Source: Gene Ontology annotations
Aspect: biological process
Evidence codes: IDA direct assay

Genes annotated directly (1):
- SLC5A8 (solute carrier family 5 member 8): involved in, IDA PMID:14966140; IDA PMID:15090606

GO term: acetate transport
The directed movement of acetate into, out of or within a cell, or between cells, by means of some agent such as a transporter or pore.
Identifier: GO:0006846
Parent terms: is a monocarboxylic acid transport
